# sexual sporulation resulting in formation of a cellular spore

Organism: Aspergillus nidulans FGSC A4
Source: Gene Ontology annotations
Aspect: biological process
Evidence codes: IBA biological aspect of ancestor; IMP mutant phenotype

The formation of spores derived from the products of meiosis. A cellular spore is a cell form that can be used for dissemination, for survival of adverse conditions because of its heat and desiccation resistance, and/or for reproduction.

Genes annotated directly (21):
- ANIA_07902 (protein dbaH): acts upstream of or within, IMP PMID:23001671
- candA-C: acts upstream of or within, IMP PMID:21119001
- ANIA_04570 (protein rtfA): acts upstream of or within, IMP PMID:22783880
- flbE (protein flbE): acts upstream of or within, IMP PMID:20817115
- ace1 (protein sltA): acts upstream of or within, IMP PMID:23840895
- phiA: acts upstream of or within, IMP PMID:14599891
- ANIA_05028 (protein ppoC): acts upstream of or within, IMP PMID:15590815
- ppoA: acts upstream of or within, IMP PMID:15590815
- lreA (GATA transcription factor LreA): acts upstream of or within, IMP PMID:18291652
- tmpA (integral membrane protein TmpA): involved in, IBA | acts upstream of or within, IMP PMID:16420356
- gprD (protein gprD): acts upstream of or within, IMP PMID:14982628
- velB (protein velB): acts upstream of or within, IMP PMID:18556559
- ANIA_01359 (protein axl2): acts upstream of or within, IMP PMID:22651396
- ANIA_07296 (protein bimD): acts upstream of or within, IMP PMID:11353817
- esdC (GTP-binding protein EsdC): involved in, IBA | acts upstream of or within, IMP PMID:17977758
- ANIA_01222 (S-adenosylmethionine synthetase sasA): acts upstream of or within, IMP PMID:22561085
- nudF (dynein regulator nudF): acts upstream of or within, IMP PMID:7612965
- napA: acts upstream of or within, IMP PMID:23154967
- fhpA (flavohemoprotein): acts upstream of or within, IMP PMID:21642398
- candA-N: acts upstream of or within, IMP PMID:21119001
- samB (protein samB): acts upstream of or within, IMP PMID:8889518

Further genes annotated to more specific terms (25):
sur2, ANIA_05656, ANIA_04636, ANIA_04248, sar1, ANIA_00673, bimG, mpkB, tcsA, ANIA_02707, ANIA_03594, ANIA_02224, rsmA, ANIA_04997, grrA, ANIA_03148, ANIA_02706, MAT1, tubB, MAT2, ANIA_00556, laeA, acnA, ANIA_01267, ANIA_01848

Identifier: GO:0043935
Parent terms: is a sporulation resulting in formation of a cellular spore; is a sexual sporulation
Child terms with annotated genes: ascospore formation (25)
